Organism: Homo sapiens
Source: Enrichr library Rare Diseases AutoRIF Gene Lists
Set type: genes associated with a disease
Resource: https://amp.pharm.mssm.edu/geneshot/

Genes (47):
INHA, VLDLR, FOXP3, ATM, CHIA, MIP, GHSR, SIRT1, GRP, MDM2, MARS1, CD4, SREBF1, APOE, TNF, DAO, GPI, CD14, MAL, PRKN, VASP, BCR, AIP, LEF1, CPE,
CAD, CHGA, CX3CL1, AGA, STAT4, ACTA2, CRP, BAD, GCA, ADIPOQ, CTNNB1, CD177, PDGFRA, POMC, REN, CD34, MTOR, KIT, CXCL10, CCL5, TLR4, POR

Set: Sclerosing mesenteritis
